regulation of B cell proliferation
Sus scrofa, Gene Ontology annotations

Any process that modulates the frequency, rate or extent of B cell proliferation.

Identifier: GO:0030888
Synonyms: regulation of B lymphocyte proliferation; regulation of B-cell proliferation; regulation of B-lymphocyte proliferation
Parent terms: is a regulation of lymphocyte proliferation; is a regulation of B cell activation
Regulates: regulates B cell proliferation
Child terms with annotated genes: negative regulation of B cell proliferation (6); positive regulation of B cell proliferation (19)
Aspect: biological process
Evidence codes: IBA biological aspect of ancestor; IEA electronic annotation

Genes annotated directly (4):
- AHR (aryl hydrocarbon receptor): involved in, IEA
- CD22 (CD22 molecule): involved in, IBA; IEA
- IKZF3 (IKAROS family zinc finger 3): involved in, IEA
- MZB1 (marginal zone B and B1 cell specific protein): involved in, IEA

Further genes annotated to more specific terms (25):
- TLR9 (toll like receptor 9)
- MIF (macrophage migration inhibitory factor)
- LOC100158069 (Fc receptor-like protein 3)
- CTLA4 (cytotoxic T-lymphocyte associated protein 4)
- KDSR (3-ketodihydrosphingosine reductase)
- CD81 (CD81 molecule)
- CLCF1 (cardiotrophin like cytokine factor 1)
- NFATC2 (nuclear factor of activated T cells 2)
- CD74 (CD74 molecule)
- CD320 (CD320 molecule)
- ATM (ATM serine/threonine kinase)
- PTPRC (protein tyrosine phosphatase receptor type C)
- TNFRSF13B (TNF receptor superfamily member 13B)
- TNFSF13 (TNF superfamily member 13)
- MEF2C (myocyte enhancer factor 2C)
- TFRC (transferrin receptor)
- SASH3 (SAM and SH3 domain containing 3)
- IRS2 (insulin receptor substrate 2)
- RC3H1 (ring finger and CCCH-type domains 1)
- GPR183 (G protein-coupled receptor 183)
- MNDA (myeloid cell nuclear differentiation antigen)
- EPHB2 (EPH receptor B2)
- TYROBP (transmembrane immune signaling adaptor TYROBP)
- CD38 (CD38 molecule)
- TNFRSF13C (TNF receptor superfamily member 13C)
